# microtubule sliding

Organism: Mus musculus
Source: Gene Ontology annotations
Aspect: biological process
Evidence codes: IDA direct assay; IEA electronic annotation; IMP mutant phenotype; ISO sequence orthology

The movement of one microtubule along another microtubule.

Genes annotated directly (5):
- Cfap52 (cilia and flagella associated protein 52): acts upstream of or within, IMP PMID:37236356
- Dnai7 (dynein axonemal intermediate chain 7): acts upstream of or within, ISO
- Map4 (microtubule-associated protein 4): acts upstream of or within, IDA PMID:21822276; ISO PMID:21822276
- Pafah1b1 (platelet-activating factor acetylhydrolase, isoform 1b, subunit 1): involved in, IEA
- Spag16 (sperm associated antigen 16): acts upstream of or within, IMP (occurs in sperm) PMID:20042536

Identifier: GO:0051012
Synonyms: microtubule translocation
Parent terms: is a microtubule-based movement
